genesis
Homo sapiens, Harmonizome dataset GeneRIF Biological Term Annotations

Set type: biological term
Association: gene-biological term associations from literature-supported statements describing functions of genes
Measurement: association by literature curation

Genes (165):
ABCA1, ABCB1, ABL1, ACE, ACVR2A, ADIPOQ, AGER, AGT, AIMP1, AKT1, AKT3, APOE, APP, ARID1A, ASCL1, ATP5F1B, ATP5PF, AURKA, AURKB, BAG1, BAX, BCL2, BCR, BMI1, BMP2,
BRCA1, CCNB1, CCND1, CCNE1, CCNG1, CD24, CD63, CDH1, CDH2, CDK1, CDKN1A, CDKN1B, CENPU, CNTNAP2, CSF1, CSF1R, CSF3, CTLA4, CTNNB1, DAZ1, DKK1, DLX4, DMBT1, DNM2, DNMT1,
DROSHA, EDA, EGFR, EMSY, EPCAM, ERBB2, EZR, F5, FAS, FNTB, FOXE1, FOXP2, FUT1, FUT3, GABRG2, GAS5, GHRH, GNAS, GSK3B, HIF1A, HRAS, HTN3, ID4, IFNG, IGF1,
IL17A, IL1RN, IL21, IL6, ITGB1, KLF4, KRT9, LAMB1, LMO3, LOXL4, MACROD1, MAPK14, MAPT, MED12, MGMT, MIR126, MIR29A, MIR29B1, MKI67, MMP2, MMP9, MSN, MTHFR, MYC, MYCN,
MYOD1, NANOG, NFKB1, NHLH2, NOD2, NOS2, NRAS, NTS, NTSR1, NUMB, OCLN, PEBP1, PIK3CA, PIK3R2, PKP2, PLTP, PLXNB1, PON1, POU5F1, PPARG, PRKN, PRNP, PTEN, PTGS2, RAF1,
RBL2, RET, RGMA, RHOBTB2, SCN2A, SERPINB5, SHH, SLC52A3, SMAD4, SMARCB1, SNCA, SNRPE, SOAT1, SOCS2, SOX2, SPARC, STAT3, STAT5A, TBL1Y, TERT, TGFB1, TGFBR2, TGIF1, TIMP1, TIMP3,
TJP1, TLR2, TLR4, TNFRSF1B, TP53, TP73, TRAF7, TRIB3, TWIST1, UHMK1, VEGFA, WNT5A, YAP1, YBX1, ZNF395
